Organism: Bos taurus
Source: Gene Ontology annotations
Aspect: cellular component
Evidence codes: IEA electronic annotation

Genes annotated directly (2):
- ERN1 (endoplasmic reticulum to nucleus signaling 1): part of, IEA
- DAB2IP (DAB2 interacting protein): part of, IEA

GO term: AIP1-IRE1 complex
A protein complex consisting of IRE1 (inositol-requiring enzyme-1) bound to AIP1 (ASK1-interacting protein 1/DAB2-interacting protein).
Identifier: GO:1990597
Synonyms: IRE1-DAB2IP complex
Parent terms: is a protein-containing complex
